# chemical compound accumulation: abnormal (alpha-amino acid) (part 6 of 7)

Organism: Saccharomyces cerevisiae S288C
Source: Saccharomyces Genome Database phenotype annotations

Genes whose perturbation gives this phenotype, continued:
- VBA5 (basic amino acid transporter): null, systematic mutation set, Significantly altered free amino acid profile (X^2- test adjusted p < 0.01), showing 3 simultaneous  PMID:27693354
- ARP1 (actin-related protein 1): null, systematic mutation set, Significantly altered free amino acid profile (X^2- test p < 0.01), showing 1 simultaneous amino aci PMID:27693354
- YCR102C: null, systematic mutation set, Significantly altered free amino acid profile (X^2- test p < 0.01) PMID:27693354
- GAL3 (transcriptional regulator GAL3): null, systematic mutation set, Significantly altered free amino acid profile (X^2- test p < 0.01) PMID:27693354
- ALG9: null, systematic mutation set, Significantly altered free amino acid profile (X^2- test p < 0.01), showing 1 simultaneous amino aci PMID:27693354
- RAV1: null, systematic mutation set, Significantly altered free amino acid profile (X^2- test adjusted p < 0.01), showing 4 simultaneous  PMID:27693354
- AVL9: null, systematic mutation set, Significantly altered free amino acid profile (X^2- test p < 0.01), showing 1 simultaneous amino aci PMID:27693354
- BNA7: null, systematic mutation set, Significantly altered free amino acid profile (X^2- test p < 0.01), showing 1 simultaneous amino aci PMID:27693354
- PAL1: null, systematic mutation set, Significantly altered free amino acid profile (X^2- test p < 0.01) PMID:27693354
- HIR3: null, systematic mutation set, Significantly altered free amino acid profile (X^2- test p < 0.01) PMID:27693354
- FYV5: null, systematic mutation set, Significantly altered free amino acid profile (X^2- test adjusted p < 0.01), showing 2 simultaneous  PMID:27693354
- FRA1: null, systematic mutation set, Significantly altered free amino acid profile (X^2- test p < 0.01) PMID:27693354
- LSM1: null, systematic mutation set, Significantly altered free amino acid profile (X^2- test adjusted p < 0.01), showing 4 simultaneous  PMID:27693354
- GTF1: null, systematic mutation set, Significantly altered free amino acid profile (X^2- test p < 0.01), showing 1 simultaneous amino aci PMID:27693354
- YML101C-A: null, systematic mutation set, Significantly altered free amino acid profile (X^2- test p < 0.01) PMID:27693354
- OCA2: null, systematic mutation set, Significantly altered free amino acid profile (X^2- test p < 0.01) PMID:27693354
- CTK3: null, systematic mutation set, Significantly altered free amino acid profile (X^2- test adjusted p < 0.01), showing 3 simultaneous  PMID:27693354
- YML053C: null, systematic mutation set, Significantly altered free amino acid profile (X^2- test p < 0.01), showing 1 simultaneous amino aci PMID:27693354
- ADD37: null, systematic mutation set, Significantly altered free amino acid profile (X^2- test adjusted p < 0.01), showing 2 simultaneous  PMID:27693354
- CBC2: null, systematic mutation set, Significantly altered free amino acid profile (X^2- test adjusted p < 0.01), showing 2 simultaneous  PMID:27693354
- DMC1: null, systematic mutation set, Significantly altered free amino acid profile (X^2- test adjusted p < 0.01), showing 2 simultaneous  PMID:27693354
- RPL21B: null, systematic mutation set, Significantly altered free amino acid profile (X^2- test p < 0.01), showing 1 simultaneous amino aci PMID:27693354
- YPL080C: null, systematic mutation set, Significantly altered free amino acid profile (X^2- test adjusted p < 0.01), showing 5 simultaneous  PMID:27693354
- TIM8: null, systematic mutation set, Significantly altered free amino acid profile (X^2- test adjusted p < 0.01), showing 4 simultaneous  PMID:27693354
- VPS9: null, systematic mutation set, Significantly altered free amino acid profile (X^2- test adjusted p < 0.01), showing 3 simultaneous  PMID:27693354
- YFL041W-A: null, systematic mutation set, Significantly altered free amino acid profile (X^2- test adjusted p < 0.01), showing 3 simultaneous  PMID:27693354
- ARG7: null, systematic mutation set, Significantly altered free amino acid profile (X^2- test adjusted p < 0.01), showing 4 simultaneous  PMID:27693354
- DAL81: null, systematic mutation set, Significantly altered free amino acid profile (X^2- test adjusted p < 0.01), showing 2 simultaneous  PMID:27693354
- VAM3: null, systematic mutation set, Significantly altered free amino acid profile (X^2- test adjusted p < 0.01), showing 5 simultaneous  PMID:27693354
- FES1: null, systematic mutation set, Significantly altered free amino acid profile (X^2- test p < 0.01), showing 1 simultaneous amino aci PMID:27693354
- CSM3: null, systematic mutation set, Significantly altered free amino acid profile (X^2- test p < 0.01), showing 1 simultaneous amino aci PMID:27693354
- MRPL22 (mitochondrial 54S ribosomal protein uL22m MRPL22): null, systematic mutation set, Significantly altered free amino acid profile (X^2- test p < 0.01) PMID:27693354
- IST1 (Ist1p): null, systematic mutation set, Significantly altered free amino acid profile (X^2- test p < 0.01) PMID:27693354
- KRE28: null, systematic mutation set, Significantly altered free amino acid profile (X^2- test adjusted p < 0.01), showing 3 simultaneous  PMID:27693354
- NCL1 (tRNA (cytosine-C5-)-methyltransferase): null, systematic mutation set, Significantly altered free amino acid profile (X^2- test p < 0.01), showing 1 simultaneous amino aci PMID:27693354
- PAF1: null, systematic mutation set, Significantly altered free amino acid profile (X^2- test p < 0.01), showing 1 simultaneous amino aci PMID:27693354
- PET130: null, systematic mutation set, Significantly altered free amino acid profile (X^2- test p < 0.01), showing 1 simultaneous amino aci PMID:27693354
- HHF1: null, systematic mutation set, Significantly altered free amino acid profile (X^2- test p < 0.01) PMID:27693354
- YLR402W: null, systematic mutation set, Significantly altered free amino acid profile (X^2- test p < 0.01), showing 1 simultaneous amino aci PMID:27693354
- VPS73: null, systematic mutation set, Significantly altered free amino acid profile (X^2- test p < 0.01), showing 1 simultaneous amino aci PMID:27693354
- MRPL17: null, systematic mutation set, Significantly altered free amino acid profile (X^2- test p < 0.01), showing 1 simultaneous amino aci PMID:27693354
- PEX13: null, systematic mutation set, Significantly altered free amino acid profile (X^2- test adjusted p < 0.01), showing 2 simultaneous  PMID:27693354
- YOR283W: null, systematic mutation set, Significantly altered free amino acid profile (X^2- test p < 0.01) PMID:27693354
- UBX5: null, systematic mutation set, Significantly altered free amino acid profile (X^2- test p < 0.01) PMID:27693354
- IMG1: null, systematic mutation set, Significantly altered free amino acid profile (X^2- test adjusted p < 0.01), showing 2 simultaneous  PMID:27693354
- CYC2: null, systematic mutation set, Significantly altered free amino acid profile (X^2- test adjusted p < 0.01), showing 2 simultaneous  PMID:27693354
- INH1: null, systematic mutation set, Significantly altered free amino acid profile (X^2- test p < 0.01), showing 1 simultaneous amino aci PMID:27693354
- GIM4: null, systematic mutation set, Significantly altered free amino acid profile (X^2- test p < 0.01), showing 1 simultaneous amino aci PMID:27693354
- HCR1: null, systematic mutation set, Significantly altered free amino acid profile (X^2- test adjusted p < 0.01), showing 6 simultaneous  PMID:27693354
- RIB1: null, systematic mutation set, Significantly altered free amino acid profile (X^2- test p < 0.01) PMID:27693354
- HGH1: null, systematic mutation set, Significantly altered free amino acid profile (X^2- test p < 0.01), showing 1 simultaneous amino aci PMID:27693354
- YGR210C: null, systematic mutation set, Significantly altered free amino acid profile (X^2- test p < 0.01) PMID:27693354
- CAC2 (Cac2p): null, systematic mutation set, Significantly altered free amino acid profile (X^2- test p < 0.01) PMID:27693354
- HUR1: null, systematic mutation set, Significantly altered free amino acid profile (X^2- test adjusted p < 0.01), showing 9 simultaneous  PMID:27693354
- NUC1: null, systematic mutation set, Significantly altered free amino acid profile (X^2- test p < 0.01) PMID:27693354
- CSF1: null, systematic mutation set, Significantly altered free amino acid profile (X^2- test p < 0.01) PMID:27693354
- FYV10: null, systematic mutation set, Significantly altered free amino acid profile (X^2- test p < 0.01), showing 1 simultaneous amino aci PMID:27693354
- MRP10: null, systematic mutation set, Significantly altered free amino acid profile (X^2- test adjusted p < 0.01), showing 2 simultaneous  PMID:27693354
- VPS64: null, systematic mutation set, Significantly altered free amino acid profile (X^2- test adjusted p < 0.01), showing 2 simultaneous  PMID:27693354
- AIM34: null, systematic mutation set, Significantly altered free amino acid profile (X^2- test adjusted p < 0.01), showing 2 simultaneous  PMID:27693354
- KRE1: null, systematic mutation set, Significantly altered free amino acid profile (X^2- test p < 0.01), showing 1 simultaneous amino aci PMID:27693354
- SLA1: null, systematic mutation set, Significantly altered free amino acid profile (X^2- test p < 0.01) PMID:27693354
- SWT21: null, systematic mutation set, Significantly altered free amino acid profile (X^2- test p < 0.01), showing 1 simultaneous amino aci PMID:27693354
- MDM38: null, systematic mutation set, Significantly altered free amino acid profile (X^2- test p < 0.01) PMID:27693354
- RRD2: null, systematic mutation set, Significantly altered free amino acid profile (X^2- test p < 0.01), showing 1 simultaneous amino aci PMID:27693354
- ECM11: null, systematic mutation set, Significantly altered free amino acid profile (X^2- test adjusted p < 0.01), showing 2 simultaneous  PMID:27693354
- LCL1: null, systematic mutation set, Significantly altered free amino acid profile (X^2- test p < 0.01) PMID:27693354
- YGL041C-B: null, systematic mutation set, Significantly altered free amino acid profile (X^2- test adjusted p < 0.01), showing 6 simultaneous  PMID:27693354
- YHR140W: null, systematic mutation set, Significantly altered free amino acid profile (X^2- test p < 0.01), showing 1 simultaneous amino aci PMID:27693354
- CLN3 (cyclin CLN3): null, systematic mutation set, Significantly altered free amino acid profile (X^2- test p < 0.01) PMID:27693354
- LEU3: null, systematic mutation set, Significantly altered free amino acid profile (X^2- test adjusted p < 0.01), showing 7 simultaneous  PMID:27693354
- HOF1: null, systematic mutation set, Significantly altered free amino acid profile (X^2- test p < 0.01), showing 1 simultaneous amino aci PMID:27693354
- MPC3: null, systematic mutation set, Significantly altered free amino acid profile (X^2- test p < 0.01), showing 1 simultaneous amino aci PMID:27693354
- ELP2: null, systematic mutation set, Significantly altered free amino acid profile (X^2- test adjusted p < 0.01), showing 3 simultaneous  PMID:27693354
- RPL43A: null, systematic mutation set, Significantly altered free amino acid profile (X^2- test adjusted p < 0.01), showing 2 simultaneous  PMID:27693354
- RAD55: null, systematic mutation set, Significantly altered free amino acid profile (X^2- test p < 0.01) PMID:27693354
- RPS28B: null, systematic mutation set, Significantly altered free amino acid profile (X^2- test p < 0.01), showing 1 simultaneous amino aci PMID:27693354
- VAC14: null, systematic mutation set, Significantly altered free amino acid profile (X^2- test adjusted p < 0.01), showing 7 simultaneous  PMID:27693354
- BOL2: null, systematic mutation set, Significantly altered free amino acid profile (X^2- test p < 0.01), showing 1 simultaneous amino aci PMID:27693354
- FPK1: null, systematic mutation set, Significantly altered free amino acid profile (X^2- test p < 0.01) PMID:27693354
- PPM1: null, systematic mutation set, Significantly altered free amino acid profile (X^2- test p < 0.01), showing 1 simultaneous amino aci PMID:27693354
- YBR225W: null, systematic mutation set, Significantly altered free amino acid profile (X^2- test adjusted p < 0.01), showing 7 simultaneous  PMID:27693354
- RGP1: null, systematic mutation set, Significantly altered free amino acid profile (X^2- test adjusted p < 0.01), showing 3 simultaneous  PMID:27693354
- VPS27: null, systematic mutation set, Significantly altered free amino acid profile (X^2- test adjusted p < 0.01), showing 3 simultaneous  PMID:27693354
- MRM1: null, systematic mutation set, Significantly altered free amino acid profile (X^2- test p < 0.01) PMID:27693354
- HDA2: null, systematic mutation set, Significantly altered free amino acid profile (X^2- test p < 0.01), showing 1 simultaneous amino aci PMID:27693354
- GIM3: null, systematic mutation set, Significantly altered free amino acid profile (X^2- test adjusted p < 0.01), showing 3 simultaneous  PMID:27693354
- TSR3: null, systematic mutation set, Significantly altered free amino acid profile (X^2- test adjusted p < 0.01), showing 5 simultaneous  PMID:27693354
- ARE2: null, systematic mutation set, Significantly altered free amino acid profile (X^2- test p < 0.01) PMID:27693354
- GPD2: null, systematic mutation set, Significantly altered free amino acid profile (X^2- test adjusted p < 0.01), showing 2 simultaneous  PMID:27693354
- COA3: null, systematic mutation set, Significantly altered free amino acid profile (X^2- test p < 0.01), showing 1 simultaneous amino aci PMID:27693354
- CKB1: null, systematic mutation set, Significantly altered free amino acid profile (X^2- test p < 0.01) PMID:27693354
- PRE9: null, systematic mutation set, Significantly altered free amino acid profile (X^2- test p < 0.01), showing 1 simultaneous amino aci PMID:27693354
- BRE2: null, systematic mutation set, Significantly altered free amino acid profile (X^2- test p < 0.01) PMID:27693354
- IRS4: null, systematic mutation set, Significantly altered free amino acid profile (X^2- test p < 0.01), showing 1 simultaneous amino aci PMID:27693354
- YLR184W: null, systematic mutation set, Significantly altered free amino acid profile (X^2- test p < 0.01), showing 1 simultaneous amino aci PMID:27693354
- UBP3: null, systematic mutation set, Significantly altered free amino acid profile (X^2- test adjusted p < 0.01), showing 4 simultaneous  PMID:27693354
- SYH1: null, systematic mutation set, Significantly altered free amino acid profile (X^2- test p < 0.01) PMID:27693354
- COQ1: null, systematic mutation set, Significantly altered free amino acid profile (X^2- test p < 0.01) PMID:27693354
- THI7 (thiamine transporter THI7): null, systematic mutation set, Significantly altered free amino acid profile (X^2- test p < 0.01) PMID:27693354
- ERG3 (C-5 sterol desaturase): null, systematic mutation set, Significantly altered free amino acid profile (X^2- test p < 0.01), showing 1 simultaneous amino aci PMID:27693354
- CDC26: null, systematic mutation set, Significantly altered free amino acid profile (X^2- test p < 0.01) PMID:27693354
- CEM1: null, systematic mutation set, Significantly altered free amino acid profile (X^2- test adjusted p < 0.01), showing 11 simultaneous PMID:27693354
- CTF4: null, systematic mutation set, Significantly altered free amino acid profile (X^2- test p < 0.01), showing 1 simultaneous amino aci PMID:27693354
- VAC8: null, systematic mutation set, Significantly altered free amino acid profile (X^2- test adjusted p < 0.01), showing 5 simultaneous  PMID:27693354
- KES1 (oxysterol-binding protein KES1): null, systematic mutation set, Significantly altered free amino acid profile (X^2- test p < 0.01), showing 1 simultaneous amino aci PMID:27693354
- SUB1: null, systematic mutation set, Significantly altered free amino acid profile (X^2- test p < 0.01) PMID:27693354
- CAJ1: null, systematic mutation set, Significantly altered free amino acid profile (X^2- test p < 0.01) PMID:27693354
- YDR290W: null, systematic mutation set, Significantly altered free amino acid profile (X^2- test adjusted p < 0.01), showing 2 simultaneous  PMID:27693354
- TIF4631 (translation initiation factor eIF4G): null, systematic mutation set, Significantly altered free amino acid profile (X^2- test adjusted p < 0.01), showing 2 simultaneous  PMID:27693354
- CLB2: null, systematic mutation set, Significantly altered free amino acid profile (X^2- test p < 0.01), showing 1 simultaneous amino aci PMID:27693354
- MRPS5: null, systematic mutation set, Significantly altered free amino acid profile (X^2- test adjusted p < 0.01), showing 11 simultaneous PMID:27693354
- MET2 (homoserine O-acetyltransferase): null, systematic mutation set, Significantly altered free amino acid profile (X^2- test adjusted p < 0.01), showing 3 simultaneous  PMID:27693354
- YOR199W: null, systematic mutation set, Significantly altered free amino acid profile (X^2- test adjusted p < 0.01), showing 4 simultaneous  PMID:27693354
- YOL024W: null, systematic mutation set, Significantly altered free amino acid profile (X^2- test adjusted p < 0.01), showing 2 simultaneous  PMID:27693354
- SLS1: null, systematic mutation set, Significantly altered free amino acid profile (X^2- test adjusted p < 0.01), showing 5 simultaneous  PMID:27693354
- DBP7: null, systematic mutation set, Significantly altered free amino acid profile (X^2- test adjusted p < 0.01), showing 7 simultaneous  PMID:27693354
- OPT2: null, systematic mutation set, Significantly altered free amino acid profile (X^2- test adjusted p < 0.01), showing 4 simultaneous  PMID:27693354
- MSY1: null, systematic mutation set, Significantly altered free amino acid profile (X^2- test p < 0.01) PMID:27693354
- PDX3 (pyridoxamine-phosphate oxidase PDX3): null, systematic mutation set, Significantly altered free amino acid profile (X^2- test adjusted p < 0.01), showing 4 simultaneous  PMID:27693354
- PFK1: null, systematic mutation set, Significantly altered free amino acid profile (X^2- test adjusted p < 0.01), showing 4 simultaneous  PMID:27693354
- GCN3: null, systematic mutation set, Significantly altered free amino acid profile (X^2- test p < 0.01), showing 1 simultaneous amino aci PMID:27693354
- CAN1: null, systematic mutation set, Significantly altered free amino acid profile (X^2- test p < 0.01) PMID:27693354
- YDC1: null, systematic mutation set, Significantly altered free amino acid profile (X^2- test adjusted p < 0.01), showing 2 simultaneous  PMID:27693354
- JEM1: null, systematic mutation set, Significantly altered free amino acid profile (X^2- test p < 0.01), showing 1 simultaneous amino aci PMID:27693354
- PEX12: null, systematic mutation set, Significantly altered free amino acid profile (X^2- test p < 0.01), showing 1 simultaneous amino aci PMID:27693354
- SFA1: null, systematic mutation set, Significantly altered free amino acid profile (X^2- test p < 0.01), showing 1 simultaneous amino aci PMID:27693354
- VPS53: null, systematic mutation set, Significantly altered free amino acid profile (X^2- test adjusted p < 0.01), showing 2 simultaneous  PMID:27693354
- KAP123: null, systematic mutation set, Significantly altered free amino acid profile (X^2- test adjusted p < 0.01), showing 2 simultaneous  PMID:27693354
- SPO7: null, systematic mutation set, Significantly altered free amino acid profile (X^2- test p < 0.01) PMID:27693354
- COQ4: null, systematic mutation set, Significantly altered free amino acid profile (X^2- test p < 0.01) PMID:27693354
- VPS41: null, systematic mutation set, Significantly altered free amino acid profile (X^2- test adjusted p < 0.01), showing 4 simultaneous  PMID:27693354
- OCA1: null, systematic mutation set, Significantly altered free amino acid profile (X^2- test adjusted p < 0.01), showing 11 simultaneous PMID:27693354
- SRV2: null, systematic mutation set, Significantly altered free amino acid profile (X^2- test adjusted p < 0.01), showing 2 simultaneous  PMID:27693354
- XBP1 (Xbp1p): null, systematic mutation set, Significantly altered free amino acid profile (X^2- test p < 0.01), showing 1 simultaneous amino aci PMID:27693354
- ECM31: null, systematic mutation set, Significantly altered free amino acid profile (X^2- test adjusted p < 0.01), showing 7 simultaneous  PMID:27693354
- UBC5: null, systematic mutation set, Significantly altered free amino acid profile (X^2- test p < 0.01), showing 1 simultaneous amino aci PMID:27693354
- SSA4: null, systematic mutation set, Significantly altered free amino acid profile (X^2- test p < 0.01) PMID:27693354
- SEY1: null, systematic mutation set, Significantly altered free amino acid profile (X^2- test p < 0.01) PMID:27693354
- MGR3: null, systematic mutation set, Significantly altered free amino acid profile (X^2- test p < 0.01), showing 1 simultaneous amino aci PMID:27693354
- YDR442W: null, systematic mutation set, Significantly altered free amino acid profile (X^2- test p < 0.01) PMID:27693354
- DUF1: null, systematic mutation set, Significantly altered free amino acid profile (X^2- test p < 0.01), showing 1 simultaneous amino aci PMID:27693354
- RTC6: null, systematic mutation set, Significantly altered free amino acid profile (X^2- test p < 0.01) PMID:27693354
- YOL046C: null, systematic mutation set, Significantly altered free amino acid profile (X^2- test p < 0.01) PMID:27693354
- ECM34: null, systematic mutation set, Significantly altered free amino acid profile (X^2- test p < 0.01), showing 1 simultaneous amino aci PMID:27693354
- MSH2: null, systematic mutation set, Significantly altered free amino acid profile (X^2- test p < 0.01) PMID:27693354
- PEX4: null, systematic mutation set, Significantly altered free amino acid profile (X^2- test adjusted p < 0.01), showing 2 simultaneous  PMID:27693354
- RTR1: null, systematic mutation set, Significantly altered free amino acid profile (X^2- test p < 0.01), showing 1 simultaneous amino aci PMID:27693354
- YGR111W: null, systematic mutation set, Significantly altered free amino acid profile (X^2- test p < 0.01) PMID:27693354
- RPS19A: null, systematic mutation set, Significantly altered free amino acid profile (X^2- test p < 0.01) PMID:27693354
- ALP1: null, systematic mutation set, Significantly altered free amino acid profile (X^2- test p < 0.01) PMID:27693354
- SOV1: null, systematic mutation set, Significantly altered free amino acid profile (X^2- test p < 0.01) PMID:27693354
- YOL037C: null, systematic mutation set, Significantly altered free amino acid profile (X^2- test adjusted p < 0.01), showing 4 simultaneous  PMID:27693354
- YTA6 (putative AAA family ATPase YTA6): null, systematic mutation set, Significantly altered free amino acid profile (X^2- test p < 0.01), showing 1 simultaneous amino aci PMID:27693354
- YSP3: null, systematic mutation set, Significantly altered free amino acid profile (X^2- test p < 0.01), showing 1 simultaneous amino aci PMID:27693354
- FUM1: null, systematic mutation set, Significantly altered free amino acid profile (X^2- test adjusted p < 0.01), showing 2 simultaneous  PMID:27693354
- PRM5: null, systematic mutation set, Significantly altered free amino acid profile (X^2- test p < 0.01), showing 1 simultaneous amino aci PMID:27693354
- YIA6: null, systematic mutation set, Significantly altered free amino acid profile (X^2- test adjusted p < 0.01), showing 2 simultaneous  PMID:27693354
- YTA7: null, systematic mutation set, Significantly altered free amino acid profile (X^2- test p < 0.01) PMID:27693354
- BCS1: null, systematic mutation set, Significantly altered free amino acid profile (X^2- test p < 0.01) PMID:27693354
- ICS3: null, systematic mutation set, Significantly altered free amino acid profile (X^2- test adjusted p < 0.01), showing 3 simultaneous  PMID:27693354
- BNA4: null, systematic mutation set, Significantly altered free amino acid profile (X^2- test adjusted p < 0.01), showing 3 simultaneous  PMID:27693354
- YLR345W: null, systematic mutation set, Significantly altered free amino acid profile (X^2- test p < 0.01) PMID:27693354
- YLR232W: null, systematic mutation set, Significantly altered free amino acid profile (X^2- test p < 0.01), showing 1 simultaneous amino aci PMID:27693354
- SWC5 (Swc5p): null, systematic mutation set, Significantly altered free amino acid profile (X^2- test p < 0.01), showing 1 simultaneous amino aci PMID:27693354
- MTC7 (Mtc7p): null, systematic mutation set, Significantly altered free amino acid profile (X^2- test p < 0.01) PMID:27693354
- ERG2 (C-8 sterol isomerase ERG2): null, systematic mutation set, Significantly altered free amino acid profile (X^2- test p < 0.01), showing 1 simultaneous amino aci PMID:27693354
- EST3: null, systematic mutation set, Significantly altered free amino acid profile (X^2- test p < 0.01), showing 1 simultaneous amino aci PMID:27693354
- PFK2: null, systematic mutation set, Significantly altered free amino acid profile (X^2- test p < 0.01) PMID:27693354
- NSG2 (Nsg2p): null, systematic mutation set, Significantly altered free amino acid profile (X^2- test p < 0.01), showing 1 simultaneous amino aci PMID:27693354
- FET3: null, systematic mutation set, Significantly altered free amino acid profile (X^2- test p < 0.01) PMID:27693354
- NTG2: null, systematic mutation set, Significantly altered free amino acid profile (X^2- test p < 0.01) PMID:27693354
- TMA108: null, systematic mutation set, Significantly altered free amino acid profile (X^2- test adjusted p < 0.01), showing 3 simultaneous  PMID:27693354
- ERP4: null, systematic mutation set, Significantly altered free amino acid profile (X^2- test p < 0.01), showing 1 simultaneous amino aci PMID:27693354
- KAP120: null, systematic mutation set, Significantly altered free amino acid profile (X^2- test adjusted p < 0.01), showing 2 simultaneous  PMID:27693354
- YCK3: null, systematic mutation set, Significantly altered free amino acid profile (X^2- test p < 0.01), showing 1 simultaneous amino aci PMID:27693354
- REV1: null, systematic mutation set, Significantly altered free amino acid profile (X^2- test adjusted p < 0.01), showing 4 simultaneous  PMID:27693354
- RGT1: null, systematic mutation set, Significantly altered free amino acid profile (X^2- test adjusted p < 0.01), showing 2 simultaneous  PMID:27693354
- INP1: null, systematic mutation set, Significantly altered free amino acid profile (X^2- test p < 0.01) PMID:27693354
- RPS12: null, systematic mutation set, Significantly altered free amino acid profile (X^2- test p < 0.01) PMID:27693354
- RTT103: null, systematic mutation set, Significantly altered free amino acid profile (X^2- test adjusted p < 0.01), showing 3 simultaneous  PMID:27693354
- HOC1: null, systematic mutation set, Significantly altered free amino acid profile (X^2- test adjusted p < 0.01), showing 3 simultaneous  PMID:27693354
- ITR1: null, systematic mutation set, Significantly altered free amino acid profile (X^2- test adjusted p < 0.01), showing 2 simultaneous  PMID:27693354
- MRF1: null, systematic mutation set, Significantly altered free amino acid profile (X^2- test p < 0.01), showing 1 simultaneous amino aci PMID:27693354
- YDJ1: null, systematic mutation set, Significantly altered free amino acid profile (X^2- test adjusted p < 0.01), showing 6 simultaneous  PMID:27693354
- RRG8 (Rrg8p): null, systematic mutation set, Significantly altered free amino acid profile (X^2- test p < 0.01) PMID:27693354
- SGO1: null, systematic mutation set, Significantly altered free amino acid profile (X^2- test adjusted p < 0.01), showing 2 simultaneous  PMID:27693354
- ANY1: null, systematic mutation set, Significantly altered free amino acid profile (X^2- test adjusted p < 0.01), showing 2 simultaneous  PMID:27693354
- YOR343C: null, systematic mutation set, Significantly altered free amino acid profile (X^2- test p < 0.01) PMID:27693354
- PKR1: null, systematic mutation set, Significantly altered free amino acid profile (X^2- test adjusted p < 0.01), showing 3 simultaneous  PMID:27693354
- YOR139C: null, systematic mutation set, Significantly altered free amino acid profile (X^2- test p < 0.01) PMID:27693354
- MRP51: null, systematic mutation set, Significantly altered free amino acid profile (X^2- test p < 0.01) PMID:27693354
- VPS51: null, systematic mutation set, Significantly altered free amino acid profile (X^2- test adjusted p < 0.01), showing 2 simultaneous  PMID:27693354
- YKL069W: null, systematic mutation set, Significantly altered free amino acid profile (X^2- test p < 0.01) PMID:27693354
- RPH1: null, systematic mutation set, Significantly altered free amino acid profile (X^2- test p < 0.01), showing 1 simultaneous amino aci PMID:27693354
- OXA1: null, systematic mutation set, Significantly altered free amino acid profile (X^2- test p < 0.01), showing 1 simultaneous amino aci PMID:27693354
- GIN4: null, systematic mutation set, Significantly altered free amino acid profile (X^2- test p < 0.01), showing 1 simultaneous amino aci PMID:27693354
- RPL37B: null, systematic mutation set, Significantly altered free amino acid profile (X^2- test adjusted p < 0.01), showing 2 simultaneous  PMID:27693354
- HIR2: null, systematic mutation set, Significantly altered free amino acid profile (X^2- test adjusted p < 0.01), showing 2 simultaneous  PMID:27693354
- YER181C: null, systematic mutation set, Significantly altered free amino acid profile (X^2- test adjusted p < 0.01), showing 2 simultaneous  PMID:27693354
- KCS1: null, systematic mutation set, Significantly altered free amino acid profile (X^2- test adjusted p < 0.01), showing 3 simultaneous  PMID:27693354
- CMR1: null, systematic mutation set, Significantly altered free amino acid profile (X^2- test adjusted p < 0.01), showing 3 simultaneous  PMID:27693354
- OSH7: null, systematic mutation set, Significantly altered free amino acid profile (X^2- test p < 0.01) PMID:27693354
- APL5: null, systematic mutation set, Significantly altered free amino acid profile (X^2- test p < 0.01), showing 1 simultaneous amino aci PMID:27693354
- TRM10: null, systematic mutation set, Significantly altered free amino acid profile (X^2- test p < 0.01), showing 1 simultaneous amino aci PMID:27693354
- ZRT3: null, systematic mutation set, Significantly altered free amino acid profile (X^2- test p < 0.01), showing 1 simultaneous amino aci PMID:27693354
- DEG1: null, systematic mutation set, Significantly altered free amino acid profile (X^2- test adjusted p < 0.01), showing 8 simultaneous  PMID:27693354
- SAS5 (Sas5p): null, systematic mutation set, Significantly altered free amino acid profile (X^2- test p < 0.01) PMID:27693354
- PRX1: null, systematic mutation set, Significantly altered free amino acid profile (X^2- test adjusted p < 0.01), showing 7 simultaneous  PMID:27693354

Parent terms: is a chemical compound accumulation: abnormal
